peptide-methionine (S)-S-oxide reductase activity
Macaca mulatta, Gene Ontology annotations

Catalysis of the reaction: L-methionyl-[protein] + [thioredoxin]-disulfide + H2O = L-methionyl-(S)-S-oxide-[protein] + [thioredoxin]-dithiol.

Identifier: GO:0008113
Synonyms: methionine sulfoxide (protein) reductase activity; peptide-methionine-(S)-S-oxide reductase activity; protein-methionine-S-oxide reductase activity
Parent terms: is a oxidoreductase activity, acting on a sulfur group of donors, disulfide as acceptor; is a catalytic activity, acting on a protein
Aspect: molecular function
Evidence codes: IEA electronic annotation

Genes annotated directly (2):
- PRSS55 (serine protease 55): enables, IEA
- MSRA (methionine sulfoxide reductase A): enables, IEA
